Relations of Homo sapiens PWWP3A in MSigDB transcription factor motif sets, through Pathway Commons

PWWP3A has its expression controlled by MYOD1.